planum polare, right
Homo sapiens, Harmonizome dataset Allen Brain Atlas Adult Human Brain Tissue Gene Expression Profiles

Set type: tissue
Association: gene-tissue associations by differential expression of gene across tissues
Measurement: gene expression by microarray

High expression (154):
SPATC1, ZBTB7C, NLRX1, INTS3, CDK10, IAH1, UCMA, LOC389332, OR4K1, C16orf46, ANAPC4, HHIPL2, LOC100288570, PRNP, TMED6, TCAP, NBPF4, SLC38A7, DEF6, CAND2, IGFL2, MTCP1, MYL3, DMRT3, SIDT2,
RMI2, TNNI3K, CRYGA, DCSTAMP, RAD51D, PRH2, MARCHF1, ART3, TBX1, CAPN8, INSL5, TMEM244, TYRP1, SLC6A20, VIPR2, VCX2, TASP1, MRPS2, DENR, CLDN4, OLFML2B, STK16, LOC100132356, CDK5RAP1, QARS,
CKAP5, GTF2H4, TINAG, PNMA1, C1QTNF4, VCX, MAST4, RGS12, AMZ2P1, RAD50, UNC13B, JAG2, ARRB2, YPEL5, IL37, PUF60, CORO1B, ARG1, GJB5, SERINC3, ZNF7, TAF11, PRKN, RRAGA, CCL4,
FBXW12, CNOT8, UPP2, ACAT1, PGAP3, FAM24A, PROKR2, SPATA22, TRIM54, MOAP1, KRT1, DMAP1, DNAH1, ARAP3, FUT4, DTL, PTGS2, SFRP2, CYB5R5, SLC29A4P1, PLA2G4A, RBBP7, CEBPA-DT, HNF4A, FGF18,
FASN, UBR4, SCG5, DDX51, CRMP1, NUMBL, OR5T2, SULT1A1, ZNF557, AGBL1, CHFR, ASPM, DNAJA2, RAD51C, DSN1, FAM238C, FHL3, HADH, SPINK9, ANGPTL8, FETUB, ANAPC5, SLC43A1, ANXA1, ZBTB17,
GPM6A, GALNT1, ATAT1, SLC22A9, CTAGE15, TSNAXIP1, DOK2, KIFBP, OR2A12, ESS2, SP8, TYW5, ERICH6, NOD1, AP1M1, IL1RAPL1, CHRM1, PRDM8, CTAGE4, ADGRB3, AMPD2, THBS3, TUBGCP5, METTL6, POC1A,
IGFL4, ADGRG2, ADAT1, PROM1

Low expression (772):
HTR3C PRM2 EIF4G2 LOC100288560 GFRA3 LINC00029 EPB42 GLYAT NUCB1 CAGE1 ADH1C OR1D2 SLC22A20P CELA2A LOC644135 OR10P1 SFTPB SPDYE2 NUSAP1 RPL3L FOXN4 IL31 MARCHF10 PROM2 KCNQ4
PCDHGB8P LOC728673 LPIN3 OR6K2 LOXHD1 SIGLEC17P EPPK1 LOC340085 TJP3 LCE3B ZNF442 CR1 GCNT2 OR1F1 OR1J4 RSPH4A KLK15 OSCAR LEKR1 FRMD8 IQCF2 ZBTB42 ABRAXAS1 CALML5 OR5K3
C1orf210 WFDC3 LAMC2 CSMD2 FITM1 PSKH2 OR1F2P DCANP1 RDH16 ZP2 BHLHA15 CCR9 USP27X-DT PEX10 PLA2G4D MMP7 TNP2 CHST9 FBXL21P HRH4 F9 APOA4 GDPD4 SERPINF2 LINC02913
CATSPER4 PAK2 PF4 KCTD14 PANX3 SIGMAR1 CFAP126 GALNT4 KLF14 LOC728175 COX4I2 LOC440173 OR2AT4 UGT2B28 LOC729839 CRNN HSD17B14 HTR6 METRNL LOC732272 DYNLT2 ASB9 MMP11 IL17A PRSS55
LARGE2 HMGB4 VSIG10L SMAD6 HCG4B IRX5 RHPN2P1 SIX3 DMRT1 UCN3 PRRX1 TRDN OPN1MW ANO7 CCNJL CASS4 CD93 SH2D4A FTMT DLX3 CCDC40 PGBDF ALG12 VSIG2 NIPAL1
IAPP AKR1B10P1 LY6G5C OR5AP2 SHH CD8B OR2M7 HOXB3 FOXR1 DCDC2B ZBTB9 OR51S1 GFI1B LINC00310 CIROZ LINC01126 SPANXA2-OT1 EHF ANG MAGEA10 LOC728470 FCRL5 AXDND1 OR10A4 TBATA
PGGHG GSTA5 ARHGAP27P1 STAT5A FCGR2B GPX8 OR8J1 ADAM6 PCDHGC4 ALPG BNIPL OR2B2 NR1I3 GALP SLC36A3 FOXN1 CLEC12A TBX10 BCL2L10 SLAMF7 AGBL2 HOXB4 FLT3LG SPAM1 WDFY3-AS2
SPINT3 MPZL3 HAND2 HOXB7 TSSK3 PPP1R14B FCAMR SRY HOXD8 KCNK5 SYNPO2L FICD TRIM4 PDCD1 SLC35G3 RBM38 OR2T33 ACRBP KASH5 OR5C1 ADAMTSL4-AS1 TFF2 KLHDC10 RETNLB FSCN2
OR5V1 BIRC7 UGGT1 LOC729887 RREB1 RNF183 RNASE2CP WTIP HSPC081 CGB2 OR1L4 PROKR1 OTC OR51A7 KCNJ14 PLA2G10 RELA TSPAN11 SLC46A1 MMEL1 AURKC PODNL1 ZC4H2 ZNF443 ZFHX2
APTX ORMDL3 MB ACSF2 KCNMB1 HMX1 CLASP1 ACP6 LINC02877 TGIF2LY TTK OR2T34 GAFA1 LINC00479 HSPB9 GDPD3 RORC PTPN22 COG7 CMKLR2 GJA9 KIAA1549 HOXB2 CPLX4 FOXJ1
CYSLTR1 CCDC66 KRTAP5-10 SKAP1 SPRR1B MYCL CENPL SIRPD ZIC1 ZNF2 C8orf82 AGXT SLC14A2 MACF1 ADAM7 OR10A5 ANKRD22 SOFU1 SPRR4 DKFZP434A062 DYTN SSX5 EP400P1 PARS2 PRDM6
ACOT11 ZNF548 C11ORF48 LYZL1 OR6Q1 ASB15 OR6M1 DISP1 FAM43B EIF2S3 SMNDC1 TRIP10 H3C10 PSORS1C2 FAM9B LARP7 NPVF OR5M9 TSPY1 AMBP PCGF2 STRA13 HIC1 EVI5 MAB21L1
NKAPD1 SLC25A53 ATP4B EIF4EBP2 HCG9 GLB1 HAS1 IRF2 ALOXE3 BMP5 CEACAM21 ZNF705D TAAR8 ABO CD209 ZNF227 RAB13 ZBTB7B EPHA1 TRPM5 SLC4A1 CLCF1 KCNK15 AMBN TPT1
ACKR5 ZNF763 H1-4 LRRC37A6P MAGEA6 RRM2 LARP4 WNK4 APOBEC3F ANKRD52 LRRC15 RNF187 CXCL17 SLC22A12 SOX7 TPPP2 ACP3 ZNF800 PLK4 PNPLA5 FAT2 CCL17 ALAS2 C9orf152 OR13A1
GPX5 GIPC3 ACR DPRX C10orf62 ATP2A3 NXT1 C1QBP DNTTIP2 FBXL19-AS1 CARMIL3 LINC02901 FABP1 CREBRF MYRFL USP3 SLX4 BTG1 OR4N3P KRTAP2-1 CSAG4 NEUROG1 CRYGN GKAP1 ACP4
MAB21L3 FBXO30 MTNR1A ATXN1L NUDT19 KCNJ13 GEMIN8P4 CASP8 FOXD4 KDM5A FFAR4 UBASH3B CDH15 OR2T12 TPT1P13 FGF6 PPP1R3D TIMCC PAX9 SCT RNF126 LOC284648 NANOGP1 SERTAD3 OR6T1
EIF5AL1 H3C7 KRTAP3-1 CALR GUCD1 KISS1 KLRB1 RAB39A POFUT1 NIBAN2 LY9 KRT78 NLRP9 ITGB7 ZBED1 AFG2A H2AC21 ZAR1 ADH4 TRAM1 PIPOX CXCL6 FZD6 NKAPL CYP27C1
S100A5 PPP1R15B UFD1 PCDHGA1 CLCN5 NPBWR2 ANKEF1 LINC00602 OR11H4 IZUMO2 OR8H2 NUCKS1 CBX1 TMEM102 MDFI SLC34A2 ACE ZNF792 ACADM GFRAL GPR84 IVL TNK1 ZNF705A GATAD2A
PERP ALDH3B1 NGFR PDCD4-AS1 LOC100134173 TRIP13 OR4C15 AQP8 AK9 MRPL13 OR13C2 SLC22A7 LYSET ANGPT2 IL26 CADM2 OR52N2 ADGRF3 VEGFA HRH3 PPIL1 LGR4 SLC25A30 TDRD10 PCDHA13
AOC1 NAA16 COXFA4L2 FIGNL1 SERPINE1 SLC13A2 ATP6V0E2-AS1 OTX2 CDC25A TBX5 MRGPRD SPATA31J1 ARHGAP31 SOCS1 P2RX2 FGFBP2 ELANE SKA2 GALNT8 OR2T6 CCL22 FREY1 TMA7 NUBP1 PLSCR5
OR14C36 LRRC10 LOC100133315 STRA6 CYTIP ZNF219 MYBPC2 PROP1 CA12 H4C16 ZNF260 OR5A1 BCORL1 DUOXA1 B3GNT8 LOC400553 PLA2G1B NHERF1 MIXL1 GAL3ST3 MPLKIP NYNRIN HNF1A-AS1 CHRND INSR
KLHL15 ZNF616 NOD2 ZNF816 RPL23AP53 CP CALCA FHDC1 LSM7 TMEM255B BLOC1S5 TAPBPL WASH7P PGCKA1 EXOC3L2 LOC100287049 CERT1 TFDP3 UMOD PAGE1 RPS23 C10orf53 OR52R1 CCDC50 LRG1
ERAS SLC19A4P MAP3K20 NIPSNAP2 CALCB ZNF263 UCA1 APOL3 CD200R1 PLCB3 RABL3 ZNF843 ADAMDEC1 ANGPT4 HDDC2 LRP6 CECR2 UBOX5 FKTN RASSF10 STARD8 ALOX15 UBXN2A CDK2 RIPPLY1
OR1S1 H2AC17 PCDHGA4 TUBB2B GZMB CD300C VPS18 PAFAH1B2 RPL34 ZNF257 CPA4 ECEL1 CFAP300 PTX3 CCDC97 SAMD10 GIMAP2 TMEM174 NTMT2 RARA POLR1HASP TK2 EIF5A LOC338667 RNF222
ZNF510 CHD2 PCDHB19P LOC284926 SHOX2 OR2Y1 GSTA2 SPATA31G1 LOC284912 RSPH14 NPY6RP CCDC73 PSKH1 OR7G1 MYL7 APOL4 KLHL34 ATP5PB IRX4 OR9A2 KIF20A TAL1 PLEKHA3 GORAB MAP3K1
TRPC2 DNAI2 THSD4 CD226 RTL9 ZBTB39 TRGV5 KRT13 RANBP3 AASDH SMURF2 SEMG2 PTGDR JHY LOC645752 PKMYT1 GAPDH CA3 CSF2RB OR2M2 TNFSF14 ARHGAP5 SNRPF HPDL HNRNPU
GGT3P HCCAT5 SLC10A3 C22orf42 SMOX LOC100131582 KRTAP4-11 RHBG FAM181B IL15RA ACBD3 SHISA6 C2orf66 CTSG DNASE1L3 DIRC1 IRF6 POMP FOXA3 ASB4 OR4F3 HSF1 OR6C76 SLC6A16 PTCD3
LMX1B LOC401021 OSTCP1 LMAN1L KRTAP10-7 POMC ADPRH S1PR2 LINC00339 NBPF3 LHX9 SPRR3 DCST2 CD274 MYCBP STYXL2 GATA1 ZNF404 PCK1 THRAP3 OR14A16 MYO3A SERINC4 ENO4 IPO4
LMOD2 EZHIP LOC401480 MS4A6A MANF KPRP RPL23A ADORA2A-AS1 MAP1LC3C ADAMTSL5 CYP11A1 RFPL4A SIGIRR FAM199X PIWIL2 LPIN2 OR4D2 CHAT ESPN TTLL9 UNCX HEY1 BRD2 APOL1 CRCT1
CPA5 MAPT-AS1 UVSSA CPB1 S100A9 CGB5 H3C2 LRRC41 OXT ICAM4 LY6K AKR1C4 NEBL LINC03042 QSER1 PRKRIP1 CDNF PBRM1 FAR2P1 ABCB7 SLC30A6 SEMG1 LOC646050 GPR31 ZNF880
STEEP1 C3orf38 IRX6 KIAA0087 IPMK TTC22 SLC52A3 SIM2 SPATA32 GDF11 SFN ATG12 KRT15 LOC100130938 SALL2 FYB2 SLC10A1 CTBP1-DT OR10V1 EFCAB12 WDR89 PKLR
